Gene list: Deformity of spine
Species: Homo sapiens
Database: Enrichr library DisGeNET
Set type: genes associated with a disease
Resource: https://www.disgenet.org

Genes (9):
- GDAP1 (ganglioside induced differentiation associated protein 1)
- B3GALT6 (beta-1,3-galactosyltransferase 6)
- GCH1 (GTP cyclohydrolase 1)
- IS1 (Adolescent idiopathic scoliosis)
- AR (androgen receptor)
- MGME1 (mitochondrial genome maintenance exonuclease 1)
- GNE (glucosamine (UDP-N-acetyl)-2-epimerase/N-acetylmannosamine kinase)
- TP63 (tumor protein p63)
- POC5 (POC5 centriolar protein)
